Congenital hypofibrinogenemia
Homo sapiens, DisGeNET, curated associations

UMLS: C2584774
Class: Disease or Syndrome

Associated genes (4):
- FGA (fibrinogen alpha chain): score 0.79; CTD, GENOMICS_ENGLAND, ORPHANET, UNIPROT; 8 papers
- FGB (fibrinogen beta chain): score 0.76; CTD, GENOMICS_ENGLAND, ORPHANET, UNIPROT; 7 papers
- FGG (fibrinogen gamma chain): score 0.74; CTD, GENOMICS_ENGLAND, ORPHANET, UNIPROT; 5 papers
- ABCB11 (ATP binding cassette subfamily B member 11): score 0.30; CTD; 1 papers
